Organism: Schizosaccharomyces pombe
Source: PomBase single-locus phenotype annotations

Genes whose perturbation gives this phenotype (2):
- nem1 (Nem1-Spo7 phosphatase complex catalytic subunit Nem1): nem1delta (deletion, microscopy) PMID:35354597
- ase1 (antiparallel microtubule cross-linking factor Ase1): ase1delta (deletion, microscopy) PMID:32502403

Phenotype: abnormal nuclear pore localization to mitotic nuclear bridge midzone membrane
A localization phenotype observed in the vegetative growth phase of the life cycle in which nuclear pore localization to the portion of the nuclear envelope enclosing the mitotic nuclear bridge is abnormal, resulting in an abnormal distribution of nuclear pores in the bridge envelope. The nuclear bridge is a narrow constricted region of the nucleus that forms around the mitotic spindle during anaphase. Normally, nuclear pores that lack baskets are found in the midzone of the nuclear bridge.
Identifier: FYPO:0007547
Synonyms: abnormal distribution of nuclear pores at nuclear bridge midzone membrane domain; abnormal NPC localization to mitotic nuclear bridge midzone membrane; abnormal nuclear pore complex localization to mitotic nuclear bridge midzone membrane; abnormal nuclear pore distribution in mitotic nuclear bridge midzone membrane; abnormal nuclear pore distribution in mitotic nuclear bridge midzone membrane domain; abnormal nuclear pore localization to mitotic nuclear bridge midzone membrane during vegetative growth
Parent terms: is a abnormal nuclear pore localization during mitosis
